Gene set: Lung Male 50-59
Species: Homo sapiens
Database: Enrichr library GTEx Tissues V8 2023
Set type: genes expressed above or below average in a tissue or tissue sample
Resource: https://gtexportal.org/home/

Up-regulated or higher (100):
A2M, ABCA3, ACOXL, ACP5, ACVRL1, ADAMTS8, ADGRF5, ADGRL2, AGER, AGTR2, ANKRD29, ATP11A, BMP5, C20orf202, CACNA2D2, CALCRL, CASS4, CCDC102B, CCL18, CEACAM6, CLEC1A, COL6A5, COL6A6, COX4I2, CTSH,
DRAM1, EMP2, EPAS1, FCN3, FGFR4, FOLR1, GGTLC1, GPC3, GPRC5A, HECW2, HIGD1B, HTR3C, HYAL2, ICAM1, IL15RA, IL7R, INMT, KCNS3, LAMC3, LAMP3, LPCAT1, LRRN4, LTK, MARCO, MS4A15,
MSR1, NAPSA, NCKAP5, NDNF, NKD2, OLR1, OR6K3, PALD1, PHEX, PLEKHH2, PTPRB, RAMP3, RBMS2, RGCC, ROS1, RP1, RS1, RSPO4, RTKN2, SCGB3A2, SFTA2, SFTPA1, SFTPA2, SFTPB, SFTPC,
SFTPD, SHROOM4, SLC34A2, SLC39A8, SLC6A4, SLCO2A1, SLIT2, SMAD6, STARD8, SUSD2, TAL1, TBX2, TBX4, TCF21, TEK, TFEC, TFPI, TMEM100, TMEM125, TMEM74B, UNC13B, VEGFD, VIPR1, WNT2, WNT3A
